Organism: Bos taurus
Source: Gene Ontology annotations
Aspect: biological process
Evidence codes: IEA electronic annotation

Genes annotated directly (1):
- MYLK3 (myosin light chain kinase 3): involved in, IEA

Further genes annotated to more specific terms (12):
- ATF2 (activating transcription factor 2)
- BLOC1S2 (biogenesis of lysosomal organelles complex 1 subunit 2)
- BNIP3 (BCL2 interacting protein 3)
- GSK3B (glycogen synthase kinase 3 beta)
- LAPTM5 (lysosomal protein transmembrane 5)
- LRRK2 (leucine rich repeat kinase 2)
- PPIF (peptidylprolyl isomerase F)
- RHOT1 (ras homolog family member T1)
- RHOT2 (ras homolog family member T2)
- SPG7 (SPG7 matrix AAA peptidase subunit, paraplegin)
- STPG1 (sperm tail PG-rich repeat containing 1)
- VDAC2 (voltage dependent anion channel 2)

GO term: positive regulation of membrane permeability
Any process that activates or increases the frequency, rate or extent of the passage or uptake of molecules by a membrane.
Identifier: GO:1905710
Parent terms: is a regulation of membrane permeability
Child terms with annotated genes: positive regulation of mitochondrial membrane permeability (11); positive regulation of lysosomal membrane permeability (1)
